Organism: Homo sapiens
Source: Enrichr library DepMap WG CRISPR Screens Sanger CellLines 2019
Set type: genes whose CRISPR knockout reduces the fitness of a cancer cell line
Resource: https://depmap.org/

Genes (325):
GPX4, SFSWAP, SLC25A38, ZC3H13, OSBP, RAB1A, ABHD15, HNRNPCL1, SNRPC, ARL1, ACTR3C, BUD13, MPHOSPH6, POTEG, FTSJ3, DDX42, CTAG1B, SYT15, HSD3B1, DPPA3, FERMT2, DDX19A, IRAG2, BTAF1, ZMAT5,
RIC1, TM2D2, TMEM184C, SFTA2, UBC, KIF20A, KCNJ9, NDOR1, LCE5A, COG2, RPL26L1, CDC25B, YEATS2, ACTR3, COX7C, DRD5, RGPD2, TFDP1, EIF4B, BARD1, RABL3, ZNF236, USP8, NELFE, KRT86,
CENPP, SLC25A5, AP3B1, DEFB129, DCTN1, MPHOSPH8, ESCO2, FXN, NDST1, ODF1, FOXF1, PSTK, CD3D, PARL, YPEL5, NBPF4, MED29, REST, MRPL35, CDS2, YEATS4, BORA, ARFIP1, ZCRB1, SCARF1,
PRKAR1A, HMGN1, KCTD10, ANKRD34B, ARHGAP11B, FAM91A1, CEP192, PTK2, ANAPC15, SLC25A41, KRT8, ICE2, MIXL1, ARFRP1, SVBP, DNAJC9, GOT2, AK2, NBAS, EAPP, COX19, RPS19BP1, ITM2B, BRI3, AKTIP,
ELP5, SNRNP48, FAM86C1P, PRP4K, MYO1G, LTF, PRAMEF22, EIF1AY, PDCL, ORC3, NACA, TADA2A, CCDC86, AZI2, UQCRH, DAP, NDUFAB1, AVPR1A, UNC50, UBA6, CUL1, ADH5, ARID2, ACAP2, HSCB,
METTL15, SKP2, LLPH, CHD4, NOP2, NOC4L, MEAF6, ARPC2, CDK2, USP7, RFPL4A, ZNF705D, BNIP2, SYVN1, MIS18BP1, ACTB, KPNA4, USP36, KRTAP9-6, HMGN2, COX20, DDX3X, FAM50A, TUBG2, WDR24,
MMS19, MPRIP, DEFB121, PTTG2, PPP1R14B, UBE2H, RICTOR, LYRM2, PSG2, RANBP2, MCL1, BDP1, RFC1, KANSL1, XRCC3, IFNAR2, LIMS4, VBP1, SHQ1, NUTM2F, CTDNEP1, MRPL45, MAEA, TLK2, VDAC2,
PFDN5, ACTR8, SKA3, CTU2, ZFX, PTMS, POLQ, ISLR2, PSG5, RPL9, MOCS3, H1-2, PDS5B, TRAPPC2L, GABPB1, ZZZ3, NUMA1, DCP2, PAF1, FOXM1, AP1S2, MLST8, TM9SF3, HMGB3, CXXC1,
ITGB5, NFYB, MED26, TRAPPC13, CTU1, MCTS1, EXTL3, TBL1XR1, VTI1B, RNF8, PDCL3, TBCC, TXNDC9, VHL, RPAIN, BIRC6, PLEKHM1, PKN2, H2AC12, APC, CCNB1IP1, KRTAP5-8, STX5, MED8, ISY1-RAB43,
TCEAL3, VPS35, NMI, COG7, LMNA, RNF40, ZMAT2, SOCS3, HNRNPA2B1, GET3, KAT5, COG1, AK4, RAB1B, MIX23, DDX11, EP400, RAB28, LGALS9, HOXA9, DEFB118, PLA2G10, EEF1G, TSEN2, GTF3C3,
COG3, TIPARP, LCE2B, PARK7, DHX33, ARHGEF33, SRF, DROSHA, ASIC1, BMF, SPAG5, GLRX3, ACIN1, WDR55, CNTN1, CDCA5, POTEF, ERCC6-PGBD3, E2F3, SEC23IP, SCG5, ACTR1A, SOFU1, VCX2, CCNYL1,
SNAPIN, LGALS9C, FZR1, FAF2, PIK3CB, FAM133B, ZFC3H1, CMC1, ATP5MF, FNDC3B, NELFA, ELP2, PFDN1, COG8, INTS12, CENPU, FAM204A, GSTA5, GAPDH, SAR1A, MT1B, FMC1-LUC7L2, WNK1, PSMC5, GPNMB,
LIMS1, ALDH9A1, H3C11, DYNLL1, KRTAP4-8, ETFRF1, PRKRA, ZNF285, NFE2L3, EXOSC1, PGAM1, RNF103-CHMP3, GTF2IRD2B, IPO7, CLASRP, DMRTC1, SUGT1, EAF1, SCAF1, ZC3H18, WAPL, VEZT, INTS5, SSX3, MIA2

Set: D-542MG
